Gene set: MP:0002082 postnatal lethality
Species: Mus musculus
Database: Enrichr library MGI Mammalian Phenotype 2017
Set type: genes associated with a phenotype

Genes (165):
Adra2b, Adrm1, Aimp2, Angptl4, Ap3d1, Apob, Arg1, Arid5b, Ass1, Atf2, Atp7a, Atp7b, Atp8a2, Bag3, Baz1b, Bmp4, Ca4, Canx, Cask, Cbl, Cdk4, Cdk5rap2, Chd2, Chd7, Cited2,
Clps, Cngb1, Col7a1, Creb1, Crebbp, Csf1r, Csrnp1, Cux1, Cyp1a2, Cyp24a1, Cys1, Dab1, Dbh, Dlk1, Dmbx1, Dnah5, Dok7, Dst, Dusp6, Edaradd, Ednrb, Efna5, Eif2ak3, Ep300, Eri1,
F3, Fermt3, Fgf15, Fgf3, Fgf8, Flg, Flt4, Foxa2, Foxl2, Foxp3, Gabra1, Gabra2, Gabrd, Gamt, Gba1, Gdf6, Gli3, Glra1, Gnas, Grid2, Gusb, Hba, Hbb-b1, Hbegf, Hydin,
Il6st, INS, Insr, Invs, Irs1, Jam3, Kcna2, Kdm6b, Kit, Kitl, Large1, Lbr, Lfng, Lipi, Tbx1, Lmf1, Lmx1a, Lnpk, Gck, Mark3, Mef2a, Meg3, Mitf, Mmp14, Msi2,
Myo5a, Ndn, Nek1, Nipbl, Nkx2-2, Noto, Nphp3, Nr3c2, Nrg2, Nrp1, Nrxn2, Ntrk3, Oca2, Otc, Pgm3, Phox2b, Pias4, Plagl1, Plcb1, Plekha1, Ppargc1b, Ppp2r5d, Pkd1, Ptger4, Ptgs2,
Ptpn6, Pmp22, Reln, Rfx6, Rims1, Rlf, Runx3, Sall4, Schip1, Sgpl1, Sh3pxd2b, Sirt1, Slc11a2, Slc23a1, Slc25a12, Slc34a1, Slc37a4, Slc9a1, Smad1, Smarcc2, Snrpn, Sox2, Sox3, Spta1, T,
Tcf3, Tet2, Tfcp2l1, Tgfb1, Tie1, Tiparp, Tmem67, Tns3, Ube3a, Uox, Vamp1, Vamp2, Vcam1, Wasf1, Zic5
